Disease: cervical squamous cell carcinoma
Species: Caenorhabditis elegans
Database: Alliance of Genome Resources disease annotations
Description: A cervix carcinoma that has material basis in squamous cells of the cervix.
Identifier: DOID:3744
Synonyms: squamous cell carcinoma of cervix; squamous cell carcinoma of the cervix uteri
Parent terms: is a squamous cell carcinoma; is a cervix carcinoma
Evidence codes: IEA electronic annotation

Associated genes (10):
- tsp-5 (Tetraspanin): marker via orthology, IEA based on CD82 (Hsa)
- egl-15 (Myoblast growth factor receptor egl-15;receptor protein-tyrosine kinase): implicated via orthology, IEA based on FGFR3 (Hsa)
- timp-1 (NTR domain-containing protein): marker via orthology, IEA based on TIMP2 (Hsa)
- cri-2 (Putative metalloproteinase inhibitor tag-225): marker via orthology, IEA based on TIMP2 (Hsa)
- tsp-8 (Tetraspanin): marker via orthology, IEA based on CD82 (Hsa)
- adr-2 (Double-stranded RNA-specific adenosine deaminase adr-2): marker via orthology, IEA based on ADAR (Hsa)
- sma-2 (Dwarfin sma-2;MH2 domain-containing protein): marker via orthology, IEA based on SMAD3 (Hsa)
- F59F5.3 (Protein kinase domain-containing protein): marker via orthology, IEA based on CSF1R (Hsa)
- let-756 (Protein let-756): marker via orthology, IEA based on FGF7 (Hsa)
- dog-1 (Helicase ATP-binding domain-containing protein): marker via orthology, IEA based on BRIP1 (Hsa)
